Organism: Arabidopsis thaliana
Source: Gene Ontology annotations
Aspect: cellular component
Evidence codes: IBA biological aspect of ancestor; IDA direct assay; IEA electronic annotation; TAS traceable author statement

Genes annotated directly (7):
- PSAO: part of, IDA PMID:11801243; IBA
- LHCB2.1: part of, IDA PMID:23888908
- PSAD-1: part of, IEA; IBA
- LHCB2.3: part of, IDA PMID:23888908
- psaC: part of, TAS PMID:10792827; IEA
- PSAD-2: part of, IEA; IBA
- LHCB2.2: part of, IDA PMID:23888908

Genes annotated directly: part of, IEA (13):
PSAE-2, PSAE-1, PSAH-1, psaB, PSAF, PSAG, PSAN, ycf4, psaJ, psaI, PSAH2, PSAK, PSAL

Further genes annotated to more specific terms (2):
PSI-P Lhca5

GO term: photosystem I
A photosystem that contains an iron-sulfur reaction center associated with accessory pigments and electron carriers. In cyanobacteria and chloroplasts, photosystem I functions as a light-dependent plastocyanin-ferredoxin oxidoreductase, transferring electrons from plastocyanin to ferredoxin; in photosynthetic bacteria that have only a single type I photosystem, such as the green sulfur bacteria, electrons can go either to ferredoxin (Fd) -> NAD+ or to menaquinone (MK) -> Cytb/FeS -> Cytc555 -> photosystem I (cyclic photophosphorylation).
Identifier: GO:0009522
Parent terms: is a photosystem
Child terms with annotated genes: photosystem I reaction center (8); photosystem I antenna complex (1); chloroplast photosystem I (3)
